# late endosome membrane

Organism: Saccharomyces cerevisiae S288C
Source: Gene Ontology annotations
Aspect: cellular component
Evidence codes: EXP inferred from experiment; IBA biological aspect of ancestor; IDA direct assay; IEA electronic annotation

The lipid bilayer surrounding a late endosome.

Genes annotated directly (10):
- ANY1 (Any1p): located in, EXP PMID:27811238; EXP PMID:28057802; IEA
- GTR1 (Rag GTPase GTR1): located in, IDA PMID:16732272
- MEH1 (Meh1p): located in, IDA PMID:16732272; IEA
- LCB4 (sphinganine kinase LCB4): located in, EXP PMID:12459470; IEA
- AST1 (Ast1p): located in, EXP PMID:11739806; IEA
- VPS36 (ESCRT-II subunit protein VPS36): is active in, IBA
- CDC50 (aminophospholipid translocase regulatory protein CDC50): located in, IDA PMID:12589066; IEA
- SLM4 (Slm4p): located in, IDA PMID:16732272
- LTV1 (ribosome biogenesis protein LTV1): located in, IDA PMID:16732272
- GTR2 (Gtr2p): located in, IDA PMID:16732272

Genes annotated directly: located in, IEA (7):
- SRN2 (ESCRT-I subunit protein SRN2)
- VPS28 (ESCRT-I subunit protein VPS28)
- TLG1 (Tlg1p)
- SNA3 (Sna3p)
- DOA4 (ubiquitin-specific protease DOA4)
- MVB12 (ubiquitin-binding ESCRT-I subunit protein MVB12)
- STP22 (ubiquitin-binding ESCRT-I subunit protein STP22)

Further genes annotated to more specific terms (3):
MON1 ATG15 CCZ1

Identifier: GO:0031902
Parent terms: is a endosome membrane; part of late endosome
Child terms with annotated genes: multivesicular body membrane (3)
